Gene list: mmu-miR-344b
Species: Mus musculus
Database: Enrichr library TargetScan microRNA 2017
Set type: predicted targets of a microRNA
Resource: http://www.targetscan.org/

Genes (1908):
Aadacl3, Aak1, Aasdhppt, Aass, Abca13, Abca5, Abcc5, Abhd17b, Abhd2, Abl2, Ablim1, Acad9, Acadsb, Acap2, Ackr3, Acot13, Acox1, Actl6a, Actn4, Actr10, Actr2, Acvr1c, Acvr2a, Acvr2b, Acyp2,
Adam28, Adamts15, Adamts17, Adamts5, Adamts8, Adamtsl3, Adcy1, Adcy2, Adcy9, Adcyap1, Adgra3, Adgrg2, Adgrl3, Adipoq, Adnp, Adora3, Afap1l2, Afg2a, Agap1, Agfg1, Agpat4, Agpat5, Agtr2, Ahctf1, Aif1,
Ak3, Ak4, Akain1, Akap11, Akap5, Akap6, Akr1d1, Akt3, Aldh8a1, Aldoa, Aldob, Alg13, Alg14, Alg2, Alx1, Amn1, Amot, Angpt1, Ank2, Ank3, Ankfy1, Ankra2, Ankrd13c, Ankrd22, Ankrd23,
Ankrd28, Ankrd34c, Ankrd50, Ankrd52, Ankrd55, Anln, Ano3, Ano5, Anxa13, Aox1, Apc, Aplf, Aplp2, Apobec2, Apobec4, Apool, Appbp2, Aqp2, Aqp4, Arb2a, Arcn1, Arfgap3, Arfgef1, Arfgef2, Arhgap12,
Arhgap26, Arhgap28, Arhgap36, Arhgap6, Arhgef16, Arhgef6, Arhgef9, Arid5b, Arl4a, Arl5a, Arl6ip5, Armc1, Armcx3, Armcx5, Arpc1b, Arpc5l, Arpp19, Arrb1, Arrdc3, Arsj, Asb11, Asb14, Asb15, Asb7, Ash1l,
Asph, Astn1, Atat1, Atf7ip, Atf7ip2, Atg14, Atg7, Atm, Atoh8, Atp11b, Atp13a3, Atp1b4, Atp2a2, Atp2b1, Atp4a, Atp5pb, Atp8b1, Atpsckmt, Atrx, Atxn1, Atxn7, Atxn7l3b, AW554918, Azi2, B3galt1,
B3galt2, B3glct, B4galt1, Bahcc1, Batf, Baz2a, Bbof1, Bbs10, Bbs2, Bcdin3d, Bcl11a, Bcl2l11, Bdh2, Bdnf, Bend2, Bend4, Bhlhe41, Bicdl2, Bin2, Bltp3a, Bmp2, Bmp3, Bmpr2, Bnip2, Boc,
Bora, Bpifa1, Bptf, Brca1, Brdt, Brinp2, Brip1, Brwd3, Btaf1, Btbd1, Btbd9, Btrc, C10ORF90, C11ORF57, C11ORF58, C11ORF87, C12ORF29, C16ORF92, C18ORF54, C1galt1, C1galt1c1, C1ORF127, C1ORF21, C1qc, C1qtnf7,
C21ORF91, C22ORF24, C2ORF68, C2ORF69, C2ORF71, C2ORF88, C5ORF51, C5ORF63, C6ORF201, C6ORF47, C6ORF62, C6ORF89, C8ORF4, C9ORF170, Ca12, Ca13, Caap1, Cab39, Cacna1e, Cacnb4, Cadm2, Calcr, Cald1, Calu, Camkk1,
Camkmt, Camta1, Canx, Capn13, Capn3, Caprin1, Capstert, Card19, Card9, Carf, Carnmt1, Carns1, Cask, Cast, Cav2, Cavin2, Cbx8, Ccar2, Ccdc14, Ccdc152, Ccdc169, Ccdc6, Ccdc80, Ccdc85a, Ccdc87,
Ccser1, Cct5, Cd160, Cd226, Cd28, Cd40, Cd5, Cd55, Cd9, Cdc14b, Cdc42se1, Cdc73, Cdca4, Cdh20, Cdh5, Cdh6, Cdk12, Cdk17, Cdk2ap2, Cdkn1c, Cdkn2b, Cdnf, Cdv3, Celf3, Celf4,
Celsr1, Cenpq, Cep170, Cep192, Cep55, Cep76, Cetn1, Cfap20, Cfap44, Cfap68, Cfap69, Cgnl1, Chchd5, Chd4, Chd7, Chic1, Chl1, Chml, Chrdl1, Chrnd, Chst3, Cimap3, Clasp1, Clcn4, Clcn5,
Cldn16, Cldn18, Cldn6, Cldnd1, Clec14a, Clec3a, Clec5a, Clgn, Clint1, Clip3, CLLU1, Clspn, Clstn2, Clybl, Cmpk1, Cmpk2, Cmtm8, Cnga2, Cnih1, Cnksr2, Cnn3, Cnot6l, Cnpy1, Cntf, Cntln,
Cntn3, Cntnap2, Cntnap3, CNTNAP3B, Cobll1, Cog1, Cog2, Cog5, Coil, Col13a1, Col24a1, Col6a3, Comt, Copa, Corin, Cox16, Cox18, Cpap, Cpeb2, Cped1, Cpne3, Cpne4, Cpne8, Cpox, Cpsf6,
Cpvl, Creb1, Crebbp, Crebl2, Crebrf, Crebzf, Cripto, Crppa, Csgalnact1, Csnk1g1, Csrnp3, Cstb, Ct55, Ctnnd2, Ctns, Ctsl, Cul4a, Cux1, Cux2, Cwc15, Cxcl9, CXORF36, CXORF40B, Cyb561d1, Cyb5d1,
Cyfip1, Cyp1a1, Cyp20a1, CYP2C18, CYP3A4, CYP3A7, Cyria, Cyrib, Cystm1, Cyth3, D130043K22Rik, Dab2, Dach2, Dag1, DAZ1, DAZ2, DAZ3, DAZ4, Dazl, Dcn, Dcp1a, Dctn6, Dcun1d1, Dcun1d4, Dcun1d5,
Dcx, Ddc, Ddhd1, Ddx20, Ddx3x, Ddx42, Depdc7, Derl1, Dgkb, Diaph3, Dido1, Dio2, Dip2a, Diras2, Dkk1, Dlat, Dlg2, Dlgap2, Dmac1, Dmd, Dmrta2, Dmrtc2, Dna2, Dnah5, Dnajb14,
Dnajc13, Dnajc19, Dnajc24, Dnajc5, Dnajc9, Dock9, Dok6, Dpp8, Dpy19l3, Dpy19l4, Dpyd, Dpysl3, Dram2, Drc10, Dse, Dsel, Dsp, Dst, Dusp3, Dusp7, Dync1i1, Dynlt5, Dyrk1a, E2f7, Rho,
Ebf1, Ect2l, Edem1, Eea1, Eef2, Efcab14, Efhc1, Efna5, Egflam, Ehf, Ehhadh, Ehmt1, Eif2s2, Eif4e3, Elavl1, Elf1, Elfn1, Ell2, Elmod1, Eloa, Emc4, Emp1, Enkur, Enpp1, Entpd1,
Entpd3, Entpd7, Entr1, Eny2, Hlf, Epb41l4b, Epha5, Epm2a, Epm2aip1, Eps15, Erap1, Erbb3, Erbb4, Erc1, Erc2, Ercc4, Ercc6l2, Erlin1, Erlin2, Ern1, Esm1, Espnl, Esr1, Etnk1, Etv1,
Evi5, Exo1, Exoc5, Exosc8, Exph5, Extl3, EYS, Trf, Fam107a, Fam107b, Fam117b, Fam120c, Fam124a, FAM133A, Fam13b, Fam149b, Fam151b, Fam161a, Fam161b, Fam162b, Fam241b, Fam76a, Fam76b, Fam91a1, Fancd2os,
Fancl, Farp2, Fat3, Fbxl2, Fbxl20, Fbxl5, Fbxo21, Fbxo28, Fbxo40, Fbxo41, Fbxw11, Fbxw7, FCGR3B, Fcgr4, FCRL4, Fem1c, Fermt1, Fermt2, Fezf1, Fga, Fgd4, Fgd6, Fgf11, Fgf14, Fgf9,
Fgfr2, Fgl2, fh, Fhod3, Fkbp4, Fktn, Flot2, Flrt1, Flt3, Fmnl2, Fmnl3, Fmo2, Fmr1, Fn3krp, Fndc1, Fndc3a, Fosb, Foxa2, Foxg1, Foxk1, Foxk2, Foxm1, Foxn3, Frem1, Frem2,
Frmd4a, Frmpd4, Frrs1, Fstl1, Fundc2, Fut4, Fut9, Fyb1, Fyco1, Rufy3, Fyttd1, Fzd2, Fzd3, G2e3, Gabra3, Gabra4, Gabra6, Gabrb3, Gabrg1, Gabrg2, Gabrr1, Gad2, Galc, Galk2, Galnt1, Galnt15,
Galnt16, Galnt17, Galnt2, Ganc, Gapvd1, Gatad2b, Gbp4, Gbp7, Gbx2, Gclc, Gcna, Gcnt1, Gdap1, Gfra1, Gfra4, Ggcx, Ghr, Gid4, Gins3, Gins4, Git2, Gjb5, Glb1l3, Glcci1, Glis3,
Glra4, Glrb, Gltp, Cycs, Gm13377, Gnai1, Gnai3, Gnb1, Gnb4, Gng12, Gnl1, Gnl3l, Gnpnat1, Golga3, Golt1b, Gosr1, Gosr2, Gp1ba, Gpa33, Gpatch4, Gpbp1, Gpd1l, Gpm6b, Gpr156, Gpr158,
Gpr17, Gpr173, Gpr65, Gpr85, Gpx5, Gramd1c, Grhl1, Grhl2, Gria1, Gria4, Grik1, Grin2a, Grm5, Grpr, Grsf1, Gse1, Gsg1l, Gskip, Gspt1, Gss, Gtf2b, Gucy1a1, Gxylt1, Gzf1, Gzmk,
H2aj, H2az1, H2bc21, Hacd3, Hand1, Hapln1, Has2, Has3, Haus6, Hdgfl1, Hectd2, Helz, Hemk1, Heph, Herc2, Herc3, Hes7, Hexim1, Hey1, Hgsnat, Hif3a, Hipk1, Hmces, Hmcn1, Hmgb2,
Hmgcr, Hnf4g, Hnrnpa1, Hnrnpa2b1, Hnrnpa3, Hnrnpdl, Hnrnph3, Hnrnpk, Cpd, Hook3, Hopx, Hoxc11, Hoxc13, Hoxc4, Hpcal4, Hs2st1, Hs6st2, Hspa13, Hspa4, Iapp, Ica1, Ide, Ids, Iffo2, Ifi30,
Ifna1, Ifna16, Ifna6, Igfals, Igsf1, Ikzf4, Il13ra1, Il17ra, Il18r1, Il19, Il1rap, Il36rn, Ildr2, Imp4, Impact, Impg2, Ina, Ing1, Inhbc, Inip, Inka2, Inpp5f, Ints5, Ints6, Ipo9,
Ipp, Iqce, Iqcf3, Iqcj, Irf1, Irf2, Irf6, Irx3, Isca1, Itga6, Itgam, Itgb1, Itgbl1, Itpkb, Itpripl2, Jmjd1c, Jmy, Kank2, Kat6b, Katnal1, Katnbl1, Kazn, Kbtbd4, Kbtbd6, Kcna1,
Kcna6, Kcnab1, Kcnj10, Kcnj13, Kcnj16, Kcnj2, Kcnk6, Kcnma1, Kcnq3, Kctd12, Kctd4, Kctd7, Kctd9, Kdelr2, Kdelr3, Kdm3a, Kdm4d, Kdm7a, Kera, Khdrbs1, Khdrbs2, Khdrbs3, KIAA1211, KIAA1217, KIAA2026,
Kif13b, Kif14, Kif16b, Kif21a, Kif5b, Kirrel2, Kitl, Klf12, Klf3, Klhdc10, Klhl12, Klhl20, Klhl21, Klhl23, Klhl28, Klhl32, Klk6, Klk9, Klkb1, Kmt2c, Kndc1, Kpna1, Kpna3, Kpna4, Kras,
Krt222, Krt36, Krt6a, Krtap12-1, KRTAP12-2, Krtap24-1, Krtap4-6, Krtap5-5, L2hgdh, Lactb2, Lamp1, Larp4, Lca5, Ldb1, Lemd2, Lepr, Lfng, Lgi2, Lhcgr, Limk2, Lin28b, Lin52, Lin9, LINC00598, Litaf,
Lix1, Lman1, Lmbr1, Lmln, Lnx1, Lonp1, Lonp2, Lonrf1, Lpcat2, Lpp, Lrat, Lrch1, Lrch2, Lrch4, Lrp1, Lrp11, Lrp6, Lrrc2, Lrrc40, Lrrc4c, Lrrc57, Lrrc7, Lrrc70, Lrrc8b, Lrrn3,
Lrrtm2, Lrrtm4, Lsm14a, Lsm14b, Lsm3, Lsmem1, Lurap1l, Luzp1, Ly75, Lyrm7, M6pr, Macf1, Macrod2, Maf, Mafg, Magea4, Magee2, Magi3, Mall, Maml1, Map10, Map2, Map3k1, Map3k13, Map3k2,
Map3k21, Map4, Map4k3, Map4k4, Map7d2, Mapk10, Mapk1ip1l, Ebf3, Marchf6, Marchf7, Marcks, Masp1, Mastl, Mat2a, Mat2b, Mbd1, Mbnl3, Mbtd1, Mcl1, Mcm10, Mcm3, Mcm4, Mcm8, Mcmdc2, Mcts1,
Mdh1, Mecom, Med13, Med13l, Med14, Megf10, Megf9, Mesd, Hgf, Metap2, Mettl5, Mettl8, Mettl9, Mex3d, Mfsd6, Mfsd8, Mgat4a, Mgat4c, Mia3, Minar1, Mipol1, Mlana, Mllt3, Mlx, Mmaa,
Mmel1, Mmgt1, Mmp14, Mmp24, Mms22l, Mnx1, Moap1, Mob1a, Mobp, Mocs2, Mogs, Mon2, Morn1, Mpc2, Mpp4, Mpped2, MRFAP1L1, Mrpl17, Mrpl30, Mrps14, Mrrf, Ms4a14, Ms4a2, Ms4a4a, MS4A6E,
Msh3, Msl3, Msn, Msr1, Msrb3, Mstn, Mterf4, Mtfr1, Mtmr10, Mtmr6, Mtmr9, Mtor, Mtpn, MTRNR2L1, Mtus1, Mxd3, Mxra7, Myb, Mybl1, Mybpc2, Mybphl, Mycbp2, Myh8, Mylk4, Myo1e, Myo1c,
Myo3a, Myo5a, Myt1l, N4bp1, N4bp2l2, Naa38, Naa50, Nab1, Nampt, Nanos1, Nap1l2, Napepld, Nasp, Nav1, Nav3, Nbr1, Ncald, Ncam2, Ncbp1, Nck1, Nckap1, Ncoa3, Ncoa7, Ncs1, Ndfip2,
Ndst1, Nebl, Nedd1, Negr1, Nek3, Nek7, Nek9, Neurl1b, Nexmif, Nfasc, Nfat5, Nfe2l1, Nfia, Nfix, Nfkbie, Nfkbiz, Nfyb, Ngdn, Nherf2, Nhlh2, Nhlrc4, Nhs, Niban1, Nin, Nipa1,
Nkx2-2, Nkx2-5, Nlrp2, Nmt1, Nmt2, Notch2, NOTCH2NL, Nova1, Noxo1, Npb, Npm3, Nr1d2, Nr1i2, Nr2c2, Nr2e3, Nr3c1, Nr4a3, Nr5a1, Nras, Nrbf2, Nrcam, Nrg1, Nrip3, Nsun6, Nt5c1b,
Ntrk2, Nucks1, Nudt11, Nudt12, Nudt13, Nudt19, Nudt21, Nudt4, Nufip2, Nup42, Nxph2, Nxt2, Nyap1, Oaz1, Ogn, Olig2, Onecut2, Opa1, Oprk1, Or9q1, Orc2, Orc5, Os9, Osbp, Osbpl1a,
Osbpl8, Oser1, Otogl, Otud4, Otulin, Oxct1, Oxr1, P2ry13, P4hb, Pabir1, Pabpc5, Pacc1, Pafah1b1, Pagr1a, Paip2b, Pals1, Pank1, Pank3, Papolg, Pag1, Pappa, Paqr3, Parp16, Parp8, Pax7, Pbrm1,
Pbx2, Pcca, Pcdh10, Pcdh11x, PCDH11Y, Pcdh15, Pcdh17, Pcdh7, Pcdh9, Pcdha1, Pcdha10, Pcdha11, Pcdha12, Pcdha2, Pcdha3, Pcdha4, Pcdha5, Pcdha6, Pcdha7, Pcdha8, Pcdha9, Pcdhac1, Pcdhac2, Pcdhb3, Pcdhb4,
Pcgf3, Pclo, Pcmtd1, Pcna, Pcsk5, Pcsk6, Pdc, Pdcd2, Pdcl, Pde11a, Pde3b, Pde4b, Pde6c, Pde7b, Pdgfa, Pdgfb, Pdgfra, Pdia3, Pdik1l, Pdk1, Pdk4, Pdlim5, Pdp2, Pds5b, Pdzrn4,
Pea15a, Pebp4, Peli1, Perp, Pex13, Pex19, Pex3, Pfas, Pfkfb2, Pgap1, Pggt1b, Pgm2l1, Pgm3, Pgr, Pgrmc2, Phactr2, Phc3, Phf14, Phf21a, Phf24, Phf3, Phf8, Phip, Phka2, Phlda1,
Phldb2, Phlpp1, Phtf2, Phyhipl, Pi15, Picalm, Pigk, Pigv, Pik3r1, Pik3r5, Pip4k2b, Pip4k2c, Pirt, Pitrm1, Pkia, Pak1, Pla2g5, Plcb4, Plcd4, Plcxd3, Plekha8, Plekhg7-ps1, Plk4, Pln, Plp2,
Plpp5, Pmpcb, Pola1, Poli, Polr3gl, Polr3h, Pom121, POM121C, Pomt2, Pon1, Pop4, Postn, Pou2af1, Pou2f1, Pou2f3, Pou3f2, Ppara, Ppargc1a, Ppargc1b, Ppat, Ppfibp1, Pphln1, Ppia, Ppie, Ppil6,
Ppip5k2, Ppm1a, Ppme1, Ppp1r2, Ppp2r3a, Ppp2r3c, Ppp2r5c, Ppp3r2, Ppp4r1, Ppp4r4, Ppp6r3, Ppy, PQLC2L, Prepl, Prkaa1, Prkaa2, Prkab2, Prkacb, Prkcd, Prkci, Prkg2, Prkra, Prlr, Prmt6, Prnd,
Procr, Prps2, Prr13, Prrc1, Prrc2b, Prrc2c, Prrg1, Psma5, Psmb2, Psmc2, Psmd11, Psmd7, Ptafr, Ptar1, Ptbp3, Ptch1, Ptchd1, Ptchd4, Ptger2, Ptger3, Ptgfr, Ptgir, Ptgr3, Ptk2, Ptn,
Ptpmt1, Ptpn11, Ptpn14, Ptpn21, Ptprc, Ptpro, Pus7l, Pwwp2a, Pwwp3b, Pyy, Qki, Rab11fip2, Rab14, Rab27b, Rab37, Rab3b, Rab3gap2, Rab6b, Rab8b, Rad17, Rad18, Rad51b, Rag2, Ralgapa1, Ramac,
Ranbp6, Rangap1, Rap2b, Rap2c, Rapgef1, Rasal2, Rassf10, Rassf6, Rassf8, Rbbp9, Rbfox1, Rbm11, Rbm12, Rbm12b1, Rbm14, Rbm15, Rbm18, Rbm3, Rbms3, Rbmx, Rbsn, Rcan2, Rcor1, Rcor3, Rcvrn,
Rdh10, Reck, Recql5, Reep3, Reps2, Ret, Retnlb, Rev3l, Rfwd3, Rfxap, Rgma, Rgs2, Rgs7bp, Rgs9bp, Rhot1, Rnd2, Rnf111, Rnf141, Rnf150, Rnf152, Rnf170, Rnf180, Rnf182, Rnf2, Rnf215,
Rnf222, Rnf34, Rngtt, Rnls, Rock1, Rora, Rpe, Rpgrip1l, Rpl22l1, Rpl23a, Rpl7a, Rprd1a, Rprd2, Rps6ka3, Rps6ka6, Rragd, Rras2, Rrm2b, Rrp15, Rspo4, Rsrc1, Rtca, Rtl6, Rubcnl, Rufy2,
Runx1, Runx1t1, S1pr2, S2bpcox16, Sacm1l, Sacs, Sall1, Samd12, Samd5, Samd8, Samd9l, Samtor, Sanbr, Saxo2, Sbno1, Scai, Scamp1, Scara5, SCD5, Scml1, Scn1a, Scn3a, Scn3b, Scn7a, Scrt2,
Sdcbp, Sdf2, Sdhc, Sec11c, Sec23a, Sec23ip, Sec62, Secisbp2l, Sele, Selenoi, Selenoo, Sema3a, Sema3d, Sema3e, Sema5a, Sema6d, Senp5, Senp7, Sephs2, Septin10, Septin11, Septin6, Serinc3, Serpinb11, Serpinb2,
Serpinb8, Serpine1, Sertm1, Sestd1, Setdb2, Wbp4, Sfxn1, Sgcb, Sgcd, Sgms1, Sgo1, Sgpp1, Sh2d1a, Sh3bgrl2, Sh3bp2, Sh3gl2, Sh3pxd2a, Sh3rf3, Shisa2, Shld2, Shoc2, Sim1, Sirt2, Six4, Skap2,
Slbp, Slc10a7, Slc12a1, Slc14a1, Slc16a14, Slc16a7, Slc17a7, Slc17a8, Slc1a2, Slc20a1, Slc22a15, Slc22a4, Slc24a4, Slc25a17, Slc25a22, Slc25a23, Slc25a3, Slc25a36, Slc26a7, Slc26a9, Slc27a6, Slc2a13, Slc30a4, Slc30a5, Slc35a3,
Slc35f6, Slc38a1, Slc38a12, Slc39a10, Slc39a14, Slc39a9, Slc43a2, Slc44a1, Slc44a5, Slc45a1, Slc4a10, Slc4a7, Slc5a12, Slc5a3, Slc6a14, Slc7a11, Slc7a14, Slc7a2, Slc8a2, Slc9a2, Slc9a9, Slco4c1, Slirp, Slitrk4, Slitrk6,
Slk, Smad1, Smad4, Smarca1, Smc3, Smco3, Smim12, Smim15, Smndc1, Snap25, Snap29, Snn, Snrpd3, Snrpg, Sntb1, Sntb2, Sntn, Snx13, Snx18, Snx2, Snx24, Snx27, Socs4, Socs5, Socs6,
Sorcs3, Sord, Sort1, Sostdc1, Sowaha, Sowahd, Sox30, Sox4, Sox6, Sox7, Sp1, Sp4, Spaca1, Spag11b, Spast, Spats2, Spcs3, Spef1, Spesp1, Sphkap, Spin4, Spint3, Spock1, Spock3, Spop,
Spred1, Spry3, Spta1, Sptlc2, Sqor, Srek1ip1, Srgap1, Srl, Srp72, Srsf1, Srsf10, Srsf11, Srsf6, Ss18, Ss18l1, Ssr1, SSX1, SSX2, SSX2B, SSX3, SSX4, SSX4B, SSX5, SSX7, St18,
St8sia3, Stag2, STAG3L4, Stambp, Stc2, Steap2, Stim2, Stimate, Stk17b, Stk33, Stmn1, Stn1, Strap, Strn, Stx3, Stx7, Stxbp1, Stxbp5l, Sub1, Sucnr1, Susd6, Sv2b, Svep1, Svil, Svip,
Sync, Syncrip, Synj2bp, Synpo2, Syt9, Sytl5, Tacc1, Tacc2, Tada2b, Taf1, Taf2, Taf9b, Tafa2, Tafa5, Tal1, Tanc2, Tank, Taok1, Taok3, Tap1, Tardbp, Tars3, Tasor2, Tatdn2, Tbata,
Tbc1d12, Tbc1d23, Tbc1d24, Tbl1xr1, Tbx15, Tcaf1, Tcerg1, Tcf12, Tcf21, Tcf4, Tctn3, Tdrd9, Tecpr2, Tenm1, Tenm4, Tent5c, Tet2, Tfam, Tfap2b, Tfap2e, Tfpi, Tfrc, Tgif2, Tgoln2, Thap12,
Thoc2, Thrb, Tial1, Tigd3, Timcc, Timmdc1, Timp3, Tinag, Tiprl, Tktl2, Tlcd5, Tle4, Tlk1, Tm9sf3, Tmed7, Tmem106b, Tmem127, Tmem167b, Tmem170b, Tmem174, Tmem18, Tmem200a, Tmem202, Tmem208, Tmem215,
Tmem231, Tmem237, Tmem242, TMEM257, Tmem263, Tmem38a, Tmem38b, Tmem43, Tmem60, Tmem67, Tmod2, Tmprss11e, Tmprss15, Tmtc1, Tmtc3, Tnfsf10, Tnip3, Tnn, Tnrc6b, Tox, Tox4, Tpd52l2, TPD52L3, Tpm3, Tpp2,
Tpr, Tprg1, Tprg1l, Tra2b, Traf3, Traf6, Trak2, Trdmt1, Trem1, Trhde, Trib2, Trim17, Trim23, Trim33, Trim58, Trim67, Trim8, Trmt1l, Trmt61a, Trpm3, Trps1, Trpv1, Trrap, Trub1, Tsg101,
Tspan1, Tspan12, Tspan13, Tspan14, Tspo, Tspyl5, Tstd2, Ttbk2, TTC31, Ttc39c, Ttc9, Tuba8, Tusc1, Tvp23b, TVP23C, Txndc15, Txndc5, Tyr, Uba5, Uba6, Ubap1, Ube2d1, Ube2d2a, Ube2d4, Ube2g1,
Ube2h, Ube2j1, Ube2q2, Ube2ql1, Ube2s, Ube2w, Ube3a, Ubl3, Ubl4b, Ubn2, Ubr1, Ubr3, Ubr5, Ubxn2a, Ubxn2b, UGT2B4, Ugt2b5, Unc13a, Unc13c, Unc5c, Unc5d, Unc80, Upk3a, Upp1, Usp13,
Usp15, Usp29, Usp45, Usp46, Usp51, Usp53, Vapa, Vapb, Vcf1, Vcl, Vcpip1, Vegfa, Veph1, Vezt, Vgll3, Vip, Vit, Vma21, Vps13c, Vps37a, Vwc2, Wac, Wasf1, Wasf3, Washc4,
Wdfy3, Wdr45, WFDC10A, WFDC10B, Wnk3, Wnt5b, Wrnip1, Wscd1, Wtap, Wwc2, Wwtr1, Xk, Xpo4, Xpo6, Xpr1, Yaf2, Yipf3, Ykt6, Ylpm1, Ythdc2, Zbtb10, Zbtb20, Zbtb21, Zbtb26, Zbtb38,
Zbtb40, Zbtb41, Zbtb44, Zbtb8os, Zc3h12b, Zc3h12c, Zc3h14, Zc3h6, Zc3hav1, Zcchc12, Zcchc18, Zcrb1, Zdbf2, Zdhhc15, Zdhhc2, Zdhhc20, Zdhhc3, Zeb1, Zfand5, Zfp148, Zfp202, Zfp217, Zfp280d, Zfp326, Zfp367,
Zfp451, Zfp512, Zfp516, Zfp62, Zfp655, Zfp770, Zfp800, Zfp91, Zfpm2, Zfyve16, Zhx1, Zhx3, Zkscan1, Zkscan2, Zmat3, Zmiz1, Zmym2, Zmynd11, ZNF248, ZNF25, ZNF274, ZNF345, ZNF582, ZNF644, ZNF831,
Znhit6, Zranb2, Zscan2, Zxdb, Zyg11b
